Organism: Homo sapiens
Source: Enrichr library Rummagene signatures
Set type: gene sets mined from supplementary tables of open-access papers
Resource: https://rummagene.com/

Labelled up (103):
- ABCA6 (ATP binding cassette subfamily A member 6)
- ABCA8 (ATP binding cassette subfamily A member 8)
- ACKR3 (atypical chemokine receptor 3)
- ADAMTS5 (ADAM metallopeptidase with thrombospondin type 1 motif 5)
- ADH1A (alcohol dehydrogenase 1A (class I), alpha polypeptide)
- ADH1B (alcohol dehydrogenase 1B (class I), beta polypeptide)
- ADH1C (alcohol dehydrogenase 1C (class I), gamma polypeptide)
- ADRA2A (adrenoceptor alpha 2A)
- ANK2 (ankyrin 2)
- APOD (apolipoprotein D)
- ASPA (aspartoacylase)
- ASPN (asporin)
- BRINP1 (BMP/retinoic acid inducible neural specific 1)
- BTG2 (BTG anti-proliferation factor 2)
- C1R (complement C1r)
- C1S (complement C1s)
- C3 (complement C3)
- CCN5 (cellular communication network factor 5)
- CDKN1A (cyclin dependent kinase inhibitor 1A)
- CFB (complement factor B)
- CFD (complement factor D)
- CHI3L1 (chitinase 3 like 1)
- CLCA2 (chloride channel accessory 2)
- CLEC3B (C-type lectin domain family 3 member B)
- COL14A1 (collagen type XIV alpha 1 chain)
- COL15A1 (collagen type XV alpha 1 chain)
- CPE (carboxypeptidase E)
- CREG1 (cellular repressor of E1A stimulated genes 1)
- CSTA (cystatin A)
- CTSF (cathepsin F)
- CYP3A43 (cytochrome P450 family 3 subfamily A member 43)
- CYP3A5 (cytochrome P450 family 3 subfamily A member 5)
- DNAI3 (dynein axonemal intermediate chain 3)
- DPT (dermatopontin)
- ECM2 (extracellular matrix protein 2)
- EFEMP1 (EGF-like fibulin extracellular matrix protein 1)
- EPAS1 (endothelial PAS domain protein 1)
- FAM13C (family with sequence similarity 13 member C)
- FAM20A (FAM20A golgi associated secretory pathway pseudokinase)
- FBLN1 (fibulin 1)
- FBLN2 (fibulin 2)
- FDXR (ferredoxin reductase)
- FXYD1 (FXYD domain containing ion transport regulator 1)
- GADD45A (growth arrest and DNA damage inducible alpha)
- GCH1 (GTP cyclohydrolase 1)
- GDF15 (growth differentiation factor 15)
- HSPA4L (heat shock protein family A (Hsp70) member 4 like)
- IGDCC4 (immunoglobulin superfamily DCC subclass member 4)
- IL12A (interleukin 12A)
- IL20RB (interleukin 20 receptor subunit beta)
- IL7 (interleukin 7)
- KCNJ2 (potassium inwardly rectifying channel subfamily J member 2)
- LRIG3 (leucine rich repeats and immunoglobulin like domains 3)
- LRRN4CL (LRRN4 C-terminal like)
- LYNX1 (Ly6/neurotoxin 1)
- LYNX1-SLURP2 (LYNX1-SLURP2 readthrough)
- MAN1C1 (mannosidase alpha class 1C member 1)
- MEST (mesoderm specific transcript)
- MFAP4 (microfibril associated protein 4)
- MGARP (mitochondria localized glutamic acid rich protein)
- NYNRIN (NYN domain and retroviral integrase containing)
- OGN (osteoglycin)
- OLFML1 (olfactomedin like 1)
- OLFML2A (olfactomedin like 2A)
- OMD (osteomodulin)
- PDGFD (platelet derived growth factor D)
- PDGFRL (platelet derived growth factor receptor like)
- PDPN (podoplanin)
- PGF (placental growth factor)
- PHEX (phosphate regulating endopeptidase X-linked)
- PLEKHG1 (pleckstrin homology and RhoGEF domain containing G1)
- PLK2 (polo like kinase 2)
- PLSCR4 (phospholipid scramblase 4)
- PLTP (phospholipid transfer protein)
- PLXDC1 (plexin domain containing 1)
- PODN (podocan)
- PPL (periplakin)
- PPM1D (protein phosphatase, Mg2+/Mn2+ dependent 1D)
- PROS1 (protein S)
- PRSS23 (serine protease 23)
- PTGDS (prostaglandin D2 synthase)
- PTX3 (pentraxin 3)
- RDH10 (retinol dehydrogenase 10)
- RRAD (RRAD, Ras related glycolysis inhibitor and calcium channel regulator)
- RSPO3 (R-spondin 3)
- RUBCNL (rubicon like autophagy enhancer)
- SELENOP (selenoprotein P)
- SERPING1 (serpin family G member 1)
- SESN1 (sestrin 1)
- SFRP2 (secreted frizzled related protein 2)
- SLC40A1 (solute carrier family 40 member 1)
- SLC9A9 (solute carrier family 9 member A9)
- SLIT3 (slit guidance ligand 3)
- SNED1 (sushi, nidogen and EGF like domains 1)
- SOD3 (superoxide dismutase 3)
- SPATA18 (spermatogenesis associated 18)
- ST8SIA1 (ST8 alpha-N-acetyl-neuraminide alpha-2,8-sialyltransferase 1)
- SULF2 (sulfatase 2)
- THRB (thyroid hormone receptor beta)
- TMEM176B (transmembrane protein 176B)
- TP53INP1 (tumor protein p53 inducible nuclear protein 1)
- VIT (vitrin)
- ZMAT3 (zinc finger matrin-type 3)

Gene set: PMC7930333-Table 1.XLSX-Exp 1-2 Up-Regulated genes-Unnamed 29
Study: PMC7930333
